Organism: Rattus norvegicus
Source: Rat Genome Database, Mammalian Phenotype annotations

Genes whose perturbation gives this phenotype (4):
- Lepr (leptin receptor): PMID:23154293
- Ednrb (endothelin receptor type B): PMID:21915282
- Tph2 (tryptophan hydroxylase 2): PMID:34228894
- Cftr (CF transmembrane conductance regulator): PMID:31942562

Phenotype: decreased survivor rate
a smaller percentage of organisms than expected survive to adulthood and have a lifespan similar to controls
Identifier: MP:0008770
Synonyms: decreased survival rate; low survival rate; low survivor rate; reduced survival rate; reduced survivor rate
Parent terms: is a lethality, incomplete penetrance
